GO term: heterochromatin boundary formation
Species: Canis lupus familiaris
Database: Gene Ontology annotations
Description: A process that forms a boundary that limits the spreading of heterochromatin along a chromosome.
Identifier: GO:0033696
Synonyms: regulation of extent of heterochromatin formation
Parent terms: is a heterochromatin organization; part of heterochromatin formation
Aspect: biological process
Evidence codes: IEA electronic annotation

Genes annotated directly (1):
- UBR5 (ubiquitin protein ligase E3 component n-recognin 5): involved in, IEA
